# DNA binding

Organism: Gallus gallus
Source: Gene Ontology annotations
Aspect: molecular function
Further genes annotated only to more specific terms: 514
Evidence codes: EXP inferred from experiment; IBA biological aspect of ancestor; IDA direct assay; IEA electronic annotation; IMP mutant phenotype; ISA sequence alignment; ISS sequence or structural similarity; TAS traceable author statement

Any molecular function by which a gene product interacts selectively and non-covalently with DNA (deoxyribonucleic acid).

Genes annotated directly (17):
- ARNTL (aryl hydrocarbon receptor nuclear translocator like): enables, ISS
- BLM (Bloom syndrome RecQ like helicase): enables, IDA PMID:28228481; IEA; ISS
- EGR1 (early growth response 1): enables, TAS PMID:9501495; ISA PMID:9501495
- ERCC4 (ERCC excision repair 4, endonuclease catalytic subunit): contributes to, IEA | enables, IEA
- HMX1 (H6 family homeobox 1): enables, IMP PMID:11060230; IEA
- HSF1 (heat shock transcription factor 1): enables, IDA (part of cellular response to heat) PMID:11387221; IEA; ISS
- HSF3 (heat shock factor protein 3): enables, IDA (part of cellular response to heat) PMID:11387221; IEA
- P15340: enables, EXP PMID:2738040; IDA PMID:2738040; IEA
- RAD51AP1 (RAD51 associated protein 1): enables, ISS; IEA
- REL (REL proto-oncogene, NF-kB subunit): enables, TAS PMID:9372964; IEA
- REV1 (REV1, DNA directed polymerase): enables, ISS
- RFC3 (replication factor C subunit 3): contributes to, IEA | enables, IEA
- SMARCB1 (SWI/SNF related, matrix associated, actin dependent regulator of chromatin, subfamily b, member 1): enables, ISS; IEA
- SPTY2D1 (SPT2 chromatin protein domain containing 1): enables, ISS; IBA; IEA
- TEF (TEF, PAR bZIP transcription factor): enables, IDA PMID:1922023
- TGIF1 (TGFB induced factor homeobox 1): enables, IDA PMID:7667102; IEA
- WDR48 (WD repeat domain 48): enables, ISS; IEA

Genes annotated directly: enables, IEA (917):
A0A3Q3B2P0, A0A8V0WZG9, A0A8V0WZZ8, A0A8V0X1H8, A0A8V0X2J5, A0A8V0X3Z2, A0A8V0X551, A0A8V0X735, A0A8V0X7S8, A0A8V0X9V7, A0A8V0XBV1, A0A8V0XJ90, A0A8V0XME4, A0A8V0XN14, A0A8V0XQE2, A0A8V0XSS0, A0A8V0XSV3, A0A8V0XSV8, A0A8V0XT48, A0A8V0XTI2, A0A8V0XTN3, A0A8V0XTQ2, A0A8V0XUF3, A0A8V0XUJ3, A0A8V0XUT2,
A0A8V0XVE9, A0A8V0XVJ6, A0A8V0XX09, A0A8V0XX46, A0A8V0XXN4, A0A8V0XXZ9, A0A8V0XY91, A0A8V0XYA7, A0A8V0XYH9, A0A8V0XYQ4, A0A8V0XZ70, A0A8V0XZ90, A0A8V0XZ92, A0A8V0XZB1, A0A8V0XZC8, A0A8V0XZG3, A0A8V0XZU9, A0A8V0Y036, A0A8V0Y0B1, A0A8V0Y0Q4, A0A8V0Y0W1, A0A8V0Y231, A0A8V0Y249, A0A8V0Y2T6, A0A8V0Y2U6,
A0A8V0Y2Y5, A0A8V0Y346, A0A8V0Y399, A0A8V0Y3C2, A0A8V0Y3D2, A0A8V0Y3P0, A0A8V0Y3P4, A0A8V0Y5E7, A0A8V0Y5T9, A0A8V0Y6I6, A0A8V0Y6P7, A0A8V0Y7K1, A0A8V0Y7Q6, A0A8V0Y8Y5, A0A8V0YA73, A0A8V0YCN1, A0A8V0YDA5, A0A8V0YE59, A0A8V0YF45, A0A8V0YFC0, A0A8V0YFC9, A0A8V0YH91, A0A8V0YIC8, A0A8V0YLR7, A0A8V0YLZ9,
A0A8V0YMX5, A0A8V0YNK0, A0A8V0YNX2, A0A8V0YP06, A0A8V0YT17, A0A8V0YVC0, A0A8V0YVZ5, A0A8V0YYM3, A0A8V0YZV8, A0A8V0Z636, A0A8V0Z7E0, A0A8V0ZF74, A0A8V0ZGC6, A0A8V0ZIA6, A0A8V0ZIL0, A0A8V0ZKV0, A0A8V0ZM31, A0A8V0ZQH1, A0A8V0ZS51, A0A8V0ZSL5, A0A8V0ZUX2, A0A8V0ZWT4, A0A8V0ZYL9, A0A8V1A2C3, A0A8V1A2Z2,
A0A8V1A7R6, A0A8V1AAM1, A0A8V1ADP3, A0A8V1ADS8, ADNP, ADNP2, AHR1A, AIFM1, AIFM2, AKAP8, AKAP8L, AKAP9, ALX1, ALX4, ANKRD1, AR, ARID1A, ARID1B, ARID2, ARID4A, ARID4B, ARID5A, ARID5B, ARX, ASH1L,
ASXL1, ASXL2, ASXL3, ATF1, ATF2, ATF4, ATF7, ATOH1, BACH1, BACH2, BANP, BARHL1, BARHL2, BARX1, BARX2, BATF, BATF3, BAZ2A, BAZ2B, BBX, BCCIP, BEND2, BEND3, BEND4, BEND5,
BEND6, BEND7, BHLHA15, BHLHE40, BHLHE41, BRCA1, BRIP1, BSX, BTAF1, C2H8ORF76, CAMTA1, CARF, CCDC160, CCDC25, CCNT1, CDC5L, CDK9, CDX1, CDX2, CDX4, CDX4A, CEBPA, CEBPB, CEBPD, CENPA,
CENPC, CENPS, CENPT, CENPW, CERS2, CERS3, CERS4, CERS4L, CERS5, CERS6, CGAS, CHOX-7, CREB1, CREB5, CREM, CRX, CTCF, CUX1, CUX2, CXXC5, DBX2, DCLRE1A, DDX11, DDX41, DEAF1,
DFFB, DHX58, DLX1, DLX2, DLX3, DLX4, DLX5, DLX6, DMBX1, DMC1, DMRT1, DMRT2, DMRTB1, DMTF1, DNAJB6, DNAJC2, DNMT3A, DNTT, DNTTIP1, DOT1L, DRGX, E2F1, E2F3, E2F6, E2F7,
E2F8, E4F1, EBF1, EBF2, EBF3, EDF1, EEPD1, EHF, ELF1, ELF2, ELF3, ELF5, ELK3, ELK4, EME1, EME2, EMX1, EMX2, EN1, EN2, ENDOV, EOMES, EP300, EP400, ERCC3,
ERCC5, ERCC6, ESR1, ESR2, ESRRB, ESRRG, ETS1, ETV1, ETV3, ETV3L, ETV4, ETV5, ETV6, ETV7, EVX1, EVX2, EXO1, F1P5G5, FAN1, FANCM, FBXO18, FBXO21, FEN1, FEV, FLI1,
FOS, FOSL2, FOXA1, FOXA2, FOXB1, FOXE1, FOXE3, FOXI1, FOXJ1, FOXJ2, FOXK1, FOXK2, FOXL1, FOXL2, FOXM1, FOXN1, FOXN2, FOXN3, FOXN4, FOXO1, FOXO4, FOXO6, FOXP1, FOXP2, FOXP4,
FOXQ1, GABPA, GATA2, GATA5, GATA6, GBX1, GBX2, GCM1, GCM2, GEN1, GLI1, GLIS1, GLIS2, GMEB1, GMEB2, GNOT2, GPBP1, GPBP1L1, GRHL1, GSC, GSC2, GSX1, GTF2E2, GTF2F2, GTF2I,
GTF2IRD1, GTF3A, GTF3C1, H1-0, H1-01, H1-010, H1-03, H1-10, H1-1L, H1-1R, H2A2BL, H2AC39, H2AFB2, H2AFYMACROH2A1, H2AX, H2AZ1, H2AZ2, H3-3A, H3-3B, H4C37, H4C38, HAND1, HBP1, HDAC1, HDAC3,
HDX, HES1, HES4, HES5B, HES6, HESC, HESX1, HEY1, HEY2, HEYL, HHEX, HIF1A, HINFP, HIVEP1, HIVEP3, HLX, HMBOX1, HMG20A, HMG20B, HMGA1, HMGA2, HMGB1, HMGB2, HMGB3, HMGXB3,
HMGXB4, HMX2, HMX3, HNF1A, HNF1B, HNF4A, HNF4beta, HNF4G, HNRNPU, HOPX, HOXA1, HOXA10, HOXA11, HOXA13, HOXA2, HOXA3, HOXA4, HOXA5, HOXA6, HOXA7, HOXA9, HOXB1, HOXB13, HOXB2, HOXB3,
HOXB4, HOXB5, HOXB6, HOXB7, HOXB8, HOXB9, HOXC10, HOXC11, HOXC12, HOXC13, HOXC8, HOXC9, HOXD1, HOXD10, HOXD11, HOXD12, HOXD13, HOXD3, HOXD4, HOXD8, HOXD9, HSF2, HSF4, IFIH1, IGHMBP2,
IKZF1, IKZF3, INO80, IRF1, IRF11, IRF4, IRF5, IRF6, IRF7, IRF8, IRX1, IRX2, IRX4, IRX6, ISL1, ISL2, ISX, JARID2, JDP2, JUN, JUND, KAT6A, KAT6B, KDM2A, KDM2B,
KDM5B, KIN, KLF12, KLF5, KLF7, KMT2A, LBX1, LBX2, LCORL, LEF1, LEUTX, LHX1, LHX2, LHX3, LHX4, LHX5, LHX6, LHX8, LHX9, LIG1, LIG3, LMX1A, LMX1B, LOC101748577, LOC101750514,
LOC107050199, LOC107051255, LOC107051857, LOC107055444, LOC107056377, LOC112530140, LOC112532885, LOC121107540, LOC121109895, LOC419888, LOC420965, LOC421856, LOC426626, LOC427656, LOC428250, LOC777082, MACROH2A2, MAF, MAFA, MAFB, MAFF, MAFG, MAFK, MAJIN, MAP1S,
MAX, MBD2, MBD3, MBD5, MCM2, MCM3, MCM4, MCM5, MCM6, MCM8, MCM9, MCMDC2, MED1, MEF2A, MEF2B, MEF2C, MEF2D, MEIS1, MEIS2, MEOX1, MEOX2, MGA, MITF, MIXL1, MKX,
MNR2, MNT, MNX1, MORC4, MPG, MSH2, MSH6, MSX1, MSX2, MTERF2, MUTYH, MYB, MYBBP1A, MYBL1, MYBL2, MYCL, MYCN, MYRF, MYRFL, MYSM1, NACC2, NANOG, NCOR1, NCOR2, NEIL1,
NEIL2, NEIL3, NEURL4, NEUROD1, NEUROD2, NFAT5, NFATC1, NFATC2, NFATC3, NFE2L1, NFE2L2, NFIA, NFIL3, NFILZ, NFIX, NFKB1, NFKB2, NFKBIZ, NFYA, NFYC, NKX1-2, NKX2-1, NKX2-2, NKX2-3, NKX2-4,
NKX2-5, NKX2-6, NKX2-8, NKX3-1, NKX3-2, NKX6-2, NKX6-3, NOBOX, NOTO, NR1D1, NR1D2, NR1H3, NR1H4, NR1I3, NR2C1, NR2C2, NR2E3, NR2F1, NR2F2, NR2F6, NR3C1, NR3C2, NR4A1, NR4A2, NR4A3,
NR5A1, NR5A2, NR6A1, NTHL1, OGG1, ONECUT1, ONECUT2, ORC3, ORC4, ORC6, OTUD5, OTUD7A, OTUD7B, OTX1, OTX2, OVOL3, P02263, P09987, P35062, P79775, PARP1, PAX1, PAX2, PAX3, PAX5,
PAX6, PAX7, PAX9, PAXBP1, PBRM1, PBX1, PBX3, PBX4, PCBP2, PCBP3, PCNA, PDCD5, PDS5B, PGR, PHOX2B, PIAS4, PIN4, PITX1, PITX2, PITX3, PKNOX1, PKNOX2, PKP1, PKP2, PMS1,
PMS2, POGZ, POLA1, POLA2, POLB, POLD1, POLD2, POLDIP2, POLE, POLE2, POLG, POLK, POLL, POLN, POLQ, POLR1A, POLR1B, POLR1C, POLR1E, POLR2A, POLR2B, POLR2C, POLR2E, POLR2F, POLR2K,
POLR2L, POLR3A, POLR3B, POLR3H, POLRMT, POT1, POU1F1, POU2AF1, POU2F1, POU3F1, POU3F2, POU3F3, POU3F4, POU4F1, POU4F1L, POU4F2, POU4F3, Pou5f3, POU6F2, PPARA, PPARD, PPARG, PRDM12, PRIM2, PROX1,
PROX2, PRRX1, PRRX2, PTF1A, PTGES2, PURA, QRICH1, RABGEF1, RAD18, RAD50, RAD51, RAD51B, RAD51C, RAD51D, RAD52, RAG2, RARA, RARB, RAX, RAX2, RBPJ, RBPJL, RC3H2, REST, REV3L,
RFC2, RFC4, RFC5, RFX2, RFX3, RFX4, RFX5, RFX6, RFX8, RFXAP, RNF6, RORA, RORB, RORBL, RORC, RPA1, RPA2, RPA3, RPL7, RTEL1, RTF1, RUNX1, RUNX2, RUNX3, RX2,
RXRA, RXRG, SAMD11, SATB1, SATB2, SETBP1, SETDB1, SETDB2, SFPQ, SHOX, SHOX2, SHPRH, SIM1, SIM2, SIN3A, SIX1, SIX5, SIX6, SLX4, SMARCE1, SNAPC4, SOHO1, SOX1, SOX12, SOX13,
SOX17, SOX18, SOX21, SOX30, SOX5, SOX6, SOX7, SOX8, SOX9, SP3, SPDEF, SPI1, SPIC, SPRTN, SREBF1, SREBF2, SRF, SSBP1, SSRP1, STAT1, STAT2, STAT4, STAT5A, STAT6, SUB1,
SUPT6H, SURF6, SWAP70, TAF1, TAF10, TAF11, TAF9, TBP, TBPL1, TBPL2, TBR1, TBX1, TBX15, TBX18, TBX19, TBX2, TBX20, TBX21, TBX22, TBX3, TBX4, TBX6, TBXT, TCF3, TCF7,
TCF7L1, TCF7L2, TCFL5, TDG, TDP2, TEAD1, TEAD3, TEAD4, TERF1, TERF2, TERT, TET1, TFAM, TFAP2C, TFAP4, TFDP1, TFDP2, TFEB, TGIF2, THAP12, THAP4, THAP5, THAP6, THAP8, THRA,
THRB, TIAL1, TLX1, TLX2, TLX3, TMPO, TNFAIP3, TOP1, TOP1MT, TOP2B, TOP3A, TOP3B, TOPORS, TOX, TOX2, TOX3, TP53, TP63, TP73, TRIM28, TSHZ2, TTF1, TWNK, UBAP1, UBTF,
UNCX, UPF1, VAX1, VDR, VENTX, VSX1, VSX2, WDHD1, WHSC1, WRN, WRNIP1, XPC, XRCC2, XRCC3, XRCC4, XRCC5, XRCC6, YY2, ZBED1, ZBED4, ZBTB17, ZBTB26, ZBTB32, ZBTB7B, ZC3H12A,
ZEB1, ZEB2, ZFAND5, ZFAND6, ZFHX3, ZFHX4, ZFX, ZHX2, ZHX3, ZMYND11, ZNF326, ZNF341, ZNF395, ZNF512, ZNF512B, ZNF711, ZZZ3

Genes annotated directly: enables, IBA; IEA (10):
- BCLAF1 (BCL2 associated transcription factor 1)
- BCLAF3 (BCLAF1 and THRAP3 family member 3)
- CRY2 (cryptochrome circadian regulator 2)
- GLYR1 (glyoxylate reductase 1 homolog)
- ILF2 (interleukin enhancer binding factor 2)
- SMARCA2 (SWI/SNF related, matrix associated, actin dependent regulator of chromatin, subfamily a, member 2)
- SMARCA4 (SWI/SNF related, matrix associated, actin dependent regulator of chromatin, subfamily a, member 4)
- SMARCAD1 (SWI/SNF-related, matrix-associated actin-dependent regulator of chromatin, subfamily a, containing DEAD/H box 1)
- SMC1B (structural maintenance of chromosomes 1B)
- TAF4B (TATA-box binding protein associated factor 4b)

Genes annotated directly: enables, IEA; IBA (29):
- SMARCA1 (SWI/SNF related, matrix associated, actin dependent regulator of chromatin, subfamily a, member 1)
- LYAR (Ly1 antibody reactive)
- H2BK1 (H2B.K variant histone 1)
- PALB2 (partner and localizer of BRCA2)
- RFC1 (replication factor C subunit 1)
- LOC107052490 (tigger transposable element-derived protein 3-like)
- TIGD5 (tigger transposable element derived 5)
- ARID3A (AT-rich interaction domain 3A)
- HP1BP3 (heterochromatin protein 1 binding protein 3)
- H2BC38 (H2B clustered histone 38)
- LOC107050721 (chromodomain-helicase-DNA-binding protein 3-like)
- SPO11 (SPO11, initiator of meiotic double stranded breaks)
- HIST1H2B5L (histone cluster 1, H2B-V-like (similar to human histone cluster 1, class H2B genes))
- LIG4 (DNA ligase 4)
- TSHZ1 (teashirt zinc finger homeobox 1)
- H2B-I
- TRNP1 (TMF1-regulated nuclear protein 1)
- ARID3C (AT-rich interaction domain 3C)
- MBD4 (methyl-CpG binding domain 4, DNA glycosylase)
- CHD5 (chromodomain helicase DNA binding protein 5)
- TSHZ3 (teashirt zinc finger homeobox 3)
- DNMT1 (DNA methyltransferase 1)
- SMARCA5 (SWI/SNF related, matrix associated, actin dependent regulator of chromatin, subfamily a, member 5)
- CDT1 (chromatin licensing and DNA replication factor 1)
- A0A8V0ZNW6
- H2BC35 (H2B clustered histone 35)
- OTP (orthopedia homeobox)
- CHD4 (chromodomain helicase DNA binding protein 4)
- H2B-VII

Genes annotated directly: enables, IEA; ISS (17):
- GATA4 (GATA binding protein 4)
- NFIB (nuclear factor I B)
- SUPV3L1 (Suv3 like RNA helicase)
- CLOCK (clock circadian regulator)
- ALB (albumin)
- TBX5 (T-box 5)
- RELA (RELA proto-oncogene, NF-kB subunit)
- KDM5A (lysine (K)-specific demethylase 5A)
- SOX10 (SRY-box 10)
- RTFDC1 (replication termination factor 2 domain containing 1)
- DNA2 (DNA replication helicase/nuclease 2)
- STAT3 (signal transducer and activator of transcription 3)
- NPAS2 (neuronal PAS domain protein 2)
- COLEC11 (collectin subfamily member 11)
- SOX11 (SRY-box 11)
- TOP2A (topoisomerase (DNA) II alpha)
- SIX3 (SIX homeobox 3)

Genes annotated directly: enables, IBA (29):
CHD6, TIMELESS, THRAP3, CRY1, DNASE1L2, DNMT3B, LIN9, ZNF292, A0A8V0X2U4, CHTF18, ZNF654, LOC395100, PHF19, NABP1, CHD2, NABP2, ATAD5, TAF4, CHD1, RLF, YAF2, WDR76, C1D, CHD7, MTF2,
DNASE1, DNASE1L3, CHD1W, A0A8V0XW40

Genes annotated directly: contributes to, IEA (6):
- GTF3C2 (general transcription factor IIIC subunit 2)
- GTF3C6 (general transcription factor IIIC subunit 6)
- MLXIPL (MLX interacting protein like)
- MRE11 (MRE11 homolog, double strand break repair nuclease)
- MXD3 (MAX dimerization protein 3)
- MYOD1 (myogenic differentiation 1)

Identifier: GO:0003677
Parent terms: is a nucleic acid binding
Child terms with annotated genes: DNA secondary structure binding (29); bent DNA binding (1); damaged DNA binding (47); double-stranded DNA binding (970); single-stranded DNA binding (83); DNA binding, bending (7); chromatin DNA binding (76); sequence-specific DNA binding (1005); DNA end binding (2); triplex DNA binding (1); G-quadruplex DNA binding (7); flap-structured DNA binding (2)
